Organism: Candida dubliniensis CD36
Source: Gene Ontology annotations
Aspect: cellular component
Evidence codes: IEA electronic annotation

Genes annotated directly: located in, IEA (9):
- MYO2 (myosin 2)
- ENG1 (endo-1,3(4)-beta-glucanase)
- CSC25 (Ras family guanine nucleotide exchange factor)
- CD36_13040 (17-beta-hydroxysteroid dehydrogenase-like protein)
- ACF2 (Acf2p)
- CRN1 (Crn1p)
- XOG1 (glucan 1,3-beta-glucosidase)
- TPM2 (tropomyosin)
- RAS1 (Ras family GTPase)

GO term: mating projection actin fusion focus
A focus at the mating projection tip where the cell wall is degraded during cytogamy. Actin filaments form an aster-like structure from this location.
Identifier: GO:1990819
Parent terms: is a cellular anatomical structure; part of actin cytoskeleton; part of mating projection tip
